Organism: Xenopus tropicalis
Source: Alliance of Genome Resources disease annotations
Evidence codes: IEA electronic annotation

Associated genes (1):
- gon7 (GON7 subunit of KEOPS complex): implicated via orthology, IEA based on GON7 (Hsa)

Disease: Galloway-Mowat syndrome 9
A Galloway-Mowat syndrome characterized by onset of nephrotic syndrome with proteinuria in infancy or early childhood that has material basis in homozygous mutation in the GON7 gene on chromosome 14q32.
Identifier: DOID:0061292
Synonyms: GAMOS9
Parent terms: is a autosomal recessive disease; is a Galloway-Mowat syndrome
